FOXK2 (forkhead box K2)
Homo sapiens, ChEA3 tissue library, innate immunity

Content: genes co-expressed with the factor in samples of this tissue

Co-expressed genes (300):
LARP1, SMARCA4, CHD4, AKAP1, DDX42, TCF3, AHDC1, ZMIZ1, ILF3, CIZ1, B4GALT2, TNPO2, TIAL1, HNRNPUL1, SSRP1, ZNF512B, UBTF, SMARCC1, ZBTB12, NUMBL, LSM14B, XPOT, NSD2, GNAS, UBE2O,
SSBP3, ANKRD11, EP400, CAMSAP1, PRRC2B, KHSRP, RPL7L1, ANKRD13B, PABPC1, MTA1, PCBP2, GTF3C4, EEF2, U2AF2, SAMD1, YWHAG, CTCF, TRIM24, HNRNPD, ZNF664, PKP4, KMT5A, CSNK2A1, SS18L1, SCRIB,
HNRNPU, GATAD2A, UBE4B, SETD5, POM121C, PPP1R9B, ASB1, SOX12, ATN1, TOMM20, GSE1, SERBP1, THRA, C9orf40, CNOT12, SOCS7, ATXN2, CNTNAP4, GOLGA3, NONO, ZMYM3, RAB40B, STRN4, SRSF1, SLC25A23,
IPO9, RCCD1, LUC7L2, FAM168B, TNRC18, ENC1, USP7, PIK3R2, SF3B2, NACC2, FAM131B, SKI, ANKRD17, ZMYND19, AKT1, RNF40, VARS2, ARHGAP35, ACACA, ZNF229, GNB1, CHD7, STXBP1, PKM, SF1,
CLSTN1, PDCD7, FBXO45, SEC63, TCERG1, ANP32B, GTF3C1, ADGRA3, GID8, ANP32A, BAZ1B, HNRNPA3, SNRNP200, WDR82, NUCKS1, CACNB1, HIPK2, HDLBP, LRP8, STX1B, WASF1, GATAD2B, SMARCC2, KDM1A, PHF14,
MTCL2, ABL1, PDAP1, TAF4, UBE2R2, RPRD1A, CHAMP1, PIP4K2B, RAC3, CKAP5, GPT2, MDC1, DENND5B, TNRC6A, TARDBP, ACTG1, GPSM2, CHST10, SLC35E2B, ASS1, UBXN7, PTPN11, MAST2, UBE2K, ZBED4,
HMGB3, PPP2R5E, YLPM1, KIF21B, RAI1, PDXP, GSPT1, MEX3D, ARID1A, IQCE, ZFYVE9, USP31, TCF20, DPY19L3, SYNCRIP, CTIF, ATP9A, TERF2, EIF4B, PKD1, GTF2I, EIF4ENIF1, KLHDC10, HNRNPR, EEF1G,
DYNLL2, ZC3H13, LMNB2, ADNP, PLPPR3, KCTD15, SACS, CSNK1E, UBQLN4, TOP2B, UNC119B, FHL1, ODF2, UPF3A, TM9SF3, UBFD1, ATAT1, MSL1, KDM3B, EIF4G3, LINGO1, BCR, ENO1, MYO6, HDAC2,
PNN, CMTM4, GDI1, MLEC, PPM1E, SUPT16H, ASPNAT, DAG1, CLSTN3, MSI2, FUBP3, PCDHGC3, RTL6, BPNT2, MTSS2, ARHGEF7, ZNF48, SBF1, GCSH, IFT54, HECTD4, UBE3A, MEGF8, SMC3, NAP1L1,
KAT6B, GOLGA2P7, ADGRL1, TRIM37, SET, USP22, GPSM1, CTC-471F3.5, PTPN13, HNRNPA2B1, AARS1, ADD1, SRSF9, DEAF1, GPI, NR2F2, ZNRF3, ST13, DLG4, SPTBN2, ITGA7, CNOT6, DDX17, FAM219A, NUMA1,
EIF4G2, NF1, KLHL23, ALKBH5, NUDT3, UBA2, METAP2, FASN, SYNGAP1, NLGN3, YWHAE, VKORC1L1, PPM1G, PIK3C2B, KLHL4, SIPA1L2, ILDR2, ZKSCAN1, TERF2IP, CACNA1C, LUC7L3, RAB11FIP3, PPIG, VAPB, MINDY2,
NSMF, SAFB, PODXL2, KMT5B, YWHAZ, RBM33, GPAM, PREPL, SLTM, DIRAS1, CAPRIN1, PGRMC2, VGLL4, ADAMTS10, ZFTA, ZNF74, AC138969.4, BICD1, EFNB1, SLC25A36, B4GAT1, CELSR1, SDK2, AP2B1, DBN1
